Gene set: sgce
Organism: Homo sapiens
Source: Harmonizome dataset GeneRIF Biological Term Annotations
Set type: biological term
Association: gene-biological term associations from literature-supported statements describing functions of genes
Measurement: association by literature curation
sarcoglycan, epsilon. This gene encodes the epsilon member of the sarcoglycan family. Sarcoglycans are transmembrane proteins that are components of the dystrophin-glycoprotein complex, which link the actin cytoskeleton to the extracellular matrix. Unlike other family members which are predominantly expressed in striated muscle, the epsilon sarcoglycan is more broadly expressed. Mutations in this gene are associated with myoclonus-dystonia syndrome. This gene is imprinted, with preferential expression from the paternal allele. Alternatively spliced transcript variants encoding different isoforms have been found for this gene.[provided by RefSeq, Oct 2010] (NCBI Entrez Gene Database, 8910)

Genes (2):
- MMP7 (matrix metallopeptidase 7)
- SGCE (sarcoglycan epsilon)
